Gene set: PMC7327976-mmc12.xlsx-down ESRD SGs-Gene
Species: Homo sapiens
Database: Enrichr library Rummagene signatures
Study: PMC7327976
Set type: gene sets mined from supplementary tables of open-access papers
Resource: https://rummagene.com/

Labelled down (374):
ABHD18, ACACB, ADAMTS2, ADAMTS3, ADAMTS9, ADAMTSL4, ADCYAP1, ADGRA3, ADGRB1, AGER, AHSG, ALAS2, ALPL, AMBP, AMPD1, ANGPT1, ANGPT2, ANGPT4, ANGPTL2, ANK1, ANTXR1, AOC2, APOA1, APOE, APOM,
B3GNT3, B4GALT4, B4GALT5, B9D1, BCHE, BCKDHB, BGN, BMAL1, BMP1, BMP2, BMP5, BMP6, BMP8A, BMP8B, C1RL, C2CD2, CALCA, CARM1, CASP4, CASP5, CCL15, CCL17, CCL22, CCL23, CCL8,
CCN1, CD24, CD300A, CD40, CDCP1, CEACAM1, CEACAM21, CEACAM5, CEACAM6, CEACAM7, CELA3A, CELA3B, CFHR1, CFHR2, CHI3L1, CLCA2, CNPY4, CNTN2, COL14A1, COL17A1, COL18A1, COL19A1, COL1A1, COL3A1, COL4A1,
COL4A2, COL4A3, COL4A4, COL4A6, COL6A1, COL7A1, COL8A1, COL9A1, COLGALT2, CPB2, CPE, CRLF2, CSF2RA, CSF3R, CTRB1, CTRB2, CTSE, CXCL11, CXCL12, CXCL14, CXCL5, CXCL6, CXCL9, DKK1, DKK3,
DLG4, DSCAM, EDN1, EFEMP1, EFNA1, EGFL6, EHF, ELANE, ELN, EMC10, EMCN, ENPP3, ERAP1, ERO1B, ESRP1, F10, F12, F7, FAM3A, FAP, FBLN1, FCGR3A, FCGR3B, FCMR, FETUB,
FGF18, FGF5, FGFBP1, FGFR3, FGFR4, FGL1, FHOD3, FJX1, FKRP, FNDC4, FOLR1, FOXRED2, FRZB, FXYD3, GABRA2, GDF11, GFOD1, GGA2, GHRH, GLB1L, GLS, GPC4, GPX3, GREM1, GRM5,
GRP, GSN, H6PD, HAMP, HAPLN2, HPSE2, HRG, HS3ST1, HS6ST1, IDS, IGF1, IGFBP2, IGFBP4, IGFBP5, IGFBP6, IL11, IL17A, IL17RB, IL18BP, IL1A, IL1RAP, IL1RN, IL25, IL33R, IL6R,
IL7R, INHBB, ISLR, ITGBL1, ITIH5, KAZALD1, KDM6A, KIR2DL1, KIR2DL2, KIR2DL3, KIR2DL4, KIR2DL5A, KIR2DL5B, KIR2DP1, KIR2DS1, KIR2DS2, KIR2DS3, KIR2DS4, KIR2DS5, KIR3DL1, KIR3DL2, KIR3DL3, KIR3DP1, KIR3DS1, KL,
KREMEN2, LAD1, LALBA, LAMA3, LAMA4, LAMA5, LAMB3, LAMC2, LBP, LEFTY1, LFNG, LGI2, LIF, LIFR, LILRA5, LIPC, LIPF, LRRC17, LTBP2, LTBP4, LYPD1, LYZL6, MAP3K9, MASP1, MAU2,
MCF2L, METRN, MFAP2, MFAP3L, MGAT3, MGP, MMP12, MMP13, MMP16, MMP2, MMP24, MMP25, MMP9, MR1, MSRB2, MUC1, MUC16, MUC4, MYL1, MZB1, NAGLU, NCAM1, NDNF, NECTIN1, NGF,
NGLY1, NID2, NPPB, NRCAM, NRG1, NRP1, NRP2, NT5DC3, OCLN, OLFM1, OPCML, ORM1, ORM2, OSM, P3H2, P3H4, PAMR1, PAPPA, PAPPA2, PCSK1, PCSK6, PDGFA, PDGFB, PDGFRA, PDGFRL,
PF4, PF4V1, PGF, PGLYRP4, PHLPP1, PIGR, PLA2G2D, PLAT, PLXDC1, PLXNB1, PNLIP, POFUT2, POGLUT2, POLL, PRELP, PRSS1, PRSS2, PRSS3, PRSS3P2, PRTN3, PSG1, PSG3, PSG4, PSG6, PSG7,
PSG8, PSG9, PTN, PTPRD, PTPRF, PTPRJ, PTPRZ1, PVR, RAPGEF5, RARRES1, RARRES2, RBP4, RDH11, RNASE2, RNASE3, S100A13, SAP30, SCGB1A1, SCRG1, SCUBE3, SDC1, SEMA3A, SEMA3D, SERPINA1, SERPINA6,
SERPINE2, SFN, SFRP1, SFTPC, SLAMF1, SLC8A1, SLIT3, SLURP1, SMPDL3B, SNCA, SNTB1, SNTB2, SOD3, SORL1, SPARCL1, SPON1, SPP1, SRPX2, ST6GALNAC5, ST8SIA2, ST8SIA4, STC2, STX1A, SUSD4, TAGLN2,
TGFA, TGFB2, THSD4, TIMP3, TINAGL1, TLL1, TMPRSS2, TNFAIP6, TNFRSF1A, TNFSF11, TNFSF14, TNXA, TNXB, TPST1, TRIM24, TTR, TULP1, USP11, VGF, VPREB3, WFDC2, WNT10B, WNT2, WNT6
